Organism: Homo sapiens
Source: Harmonizome dataset TargetScan Predicted Nonconserved microRNA Targets
Set type: microRNA
Association: target gene-microRNA associations predicted using nonconserved miRNA seed sequences
Measurement: association by computational motif search

Genes (197):
IL15, ALDH3A2, UBA3, KRTAP26-1, TRIM23, DCPH1, ZNF555, SHLD2, CDKL2, C2orf15, KCNJ10, SEC23B, DIAPH3, MDFIC, C12orf75, CBY1, RBM4, WRN, NKAPD1, STN1, METTL4, SERBP1, SLC6A4, CPPED1, HHEX,
TMEM236, SNRPE, ZSWIM2, SAP18, KSR2, ABCB5, ZNF684, G0S2, LSMEM1, ZNF177, GDA, FANCA, ZNF559-ZNF177, TARS3, TFB1M, SHISA4, COX8C, CSF1, CMYA5, PTH, POP7, KRT23, LCORL, C1S, PBOV1,
CXCL6, NMUR2, RET, KRT76, DSG1, RAB30, C7, ZNF449, CLUL1, PCDHB4, RBM25, KRTAP2-3, MASTL, BTAF1, RAD51B, NIBAN3, ZNF853, TSEN34, CERCAM, SLC39A12, FKBP5, UGT2B10, ZNF250, CNTNAP3B, CASP8,
SLAIN1, SLC16A10, UBC, CNTNAP3, RDH11, PDK1, MPP7, GABRA1, ATP6V1C1, FMR1, SYT6, PIGM, CCDC34, RPS6KA5, STEAP4, ZNF614, ABCB7, HSD17B11, GABRR1, PTGER2, SLC8A1, ZNF74, ATP12A, PSEN1, TSHR,
GPR65, SRGAP2, SRPX, APRG1, HABP4, MCHR1, AGL, SMYD2, CTSK, CTAGE9, UFD1, CTAGE4, BMP6, GABPB2, R3HDM1, PDZD11, LIG4, SLC25A27, PDLIM2, ANGEL2, TUBGCP5, AIG1, VPS37A, PRR13, CTAGE6,
TYW1, HARS1, MON2, GADD45A, WTAP, STIM2, HADHB, TYW1B, PLSCR4, PIGS, NALF1, GALNT13, KCTD16, COX10, TWF1, SLC1A3, MFF, TM2D2, NRG4, ZBTB41, NPFFR2, TRPC5OS, ANXA4, SLC46A1, PDE3B,
UBR7, ABCC5, LIX1, GLYATL1, GZMK, ESR1, UBQLN1, SNX31, SYT16, C5, MOG, MATN3, CCL1, CRY1, HFM1, RAG1, ERAP1, MMP19, PPARGC1A, GNPTAB, SRPRB, IRF8, MAGEB2, WEE1, RPL36A,
RBBP8, F3, MMAA, VMP1, CCDC137, BTBD10, CNP, SCN9A, AXIN2, LANCL3, ZC3HAV1L, UQCRQ, FAM53A, WDFY4, RUFY2, IER5L, RFXAP, SLC13A1, C2CD5, BCO1, SOD2, TCIM

Set: hsa-miR-301a
Link: http://www.targetscan.org/cgi-bin/targetscan/vert_70/targetscan.cgi?mirg=hsa-miR-301a
